# FOXP2 (part 4 of 4)

Organism: Homo sapiens
Source: Harmonizome dataset ENCODE Transcription Factor Targets
Set type: transcription factor
Association: target gene-transcription factor associations by binding of transcription factor near transcription start site of gene
Measurement: transcription factor DNA-binding by ChIP-seq

forkhead box P2. This gene encodes a member of the forkhead/winged-helix (FOX) family of transcription factors. It is expressed in fetal and adult brain as well as in several other organs such as the lung and gut. The protein product contains a FOX DNA-binding domain and a large polyglutamine tract and is an evolutionarily conserved transcription factor, which may bind directly to approximately 300 to 400 gene promoters in the human genome to regulate the expression of a variety of genes. This gene is required for proper development of speech and language regions of the brain during embryogenesis, and may be involved in a variety of biological pathways and cascades that may ultimately influence language development. Mutations in this gene cause speech-language disorder 1 (SPCH1), also known as autosomal dominant speech and language disorder with orofacial dyspraxia. Multiple alternative transcripts encoding different isoforms have been identified in this gene.[provided by RefSeq, Feb 2010] (NCBI Entrez Gene Database, 93986)

Genes, continued:
CDC27, MTRF1L, PMS2, TRMU, PSMA6, MTX1, COL6A1, GALNT18, HAND1, AIRIM, SAP130, MIR130B, KPTN, IFI30, VWC2L, TMED4, TOX, ICA1L, LRP1, SLC45A3, CNOT12, DIS3L, MCM10, PIBF1, AKAP9,
PUDP, KHDRBS3, JMJD7, GMPR, KLHL32, PNMA8A, NDUFC2-KCTD14, ARHGEF40, UBE2E3, SNAR-A9, TAF10, GABPB1-IT1, SELENOI, H2BC26, PDRG1, PRMT1, H4C12, ARHGEF10L, LOC100240735, HLCS, TRMT44, PGAP2, NRBF2, ARMC9, AIDA,
DHX29, KDM2B, ZHX2, IPO11, AVPR1A, LOC100287944, ANKRD13D, SPP1, HNRNPM, KCNT2, WASH2P, SPOCD1, S100A1, CHCHD6, CCT7, FKBP14, GTSE1, SEM1, IQSEC3, NUDT18, E2F1, TEN1-CDK3, ARHGAP12, SLC35F1, TRIM11,
LOC100289561, KATNBL1, MPC1, CARD19, ATF5, ZNF420, E2F5, CHPF2, SEC23B, BSG, ZBTB48, OSGIN1, MRPS22, TOE1, SLC35A3, SEPHS1, ZBTB34, AGFG1, JAK2, E2F8, MIR3661, SLC35A1, ZFYVE16, RNF167, POPDC3,
GTF2F2, EMC3, PRKAB2, SMU1, PCNA, MAP2K6, STXBP1, ERCC3, UEVLD, FAM86C1P, FCF1, EPS15L1, LOC100128164, TMBIM6, CCDC32, SORCS2, MACROD2, RFT1, DNAH9, WT1-AS, MMUT, TMEM9B, PRRX1, ARHGEF11, CMTR2,
RPL24, KCNE1, MRPS15, DENND5B, YPEL2, IFT81, ANTKMT, NCKAP1L, AKT1S1, RPS6, WIPF2, KCNF1, PRKN, SGSM3, SIN3B, LEPROT, ACAD9, SH2B1, ADGB, APPBP2, MTHFSD, ZNF490, NRSN2, ZNF202, FLJ33534,
PLEKHA1, PPP1R42, ANKRD36B, CRTC3, NUP88, SYBU, OSBP, KLF3, CEP112, H2AC21, SNORD35B, HIVEP2, ANG, GUSBP3, RBM4B, ATP1A1, ATP6V1C1, MYADM, SLC25A15, NHERF1, CCDC88A, GFRA2, ZNF287, TRMT112, APLN,
PHF5A, PARD6B, AIG1, SOCS4, NPM1, MICALL1, API5, COA4, TMEM65, NTHL1, THRAP3, TMEM239, TM7SF3, EBNA1BP2, RPL27, ZNF384, DHRS4, SLC16A6, RHOQ, SMIM5, RPL17, MIR4724, NDUFAB1, SNORA50C, ADRA1B,
PSCA, CLBA1, MIR193B, ANKRD49, OLIG2, BEND3, RPUSD4, KIAA1958, MIR492, ERCC4, ASAP3, ZBED8L, PDZD11, CAPRIN1, ZFP91, ATP6AP2, CNOT1, MSL1, LOC642852, BRD3OS, CALM3, POMT2, HADH, EPB41L4A, AEN,
DEPDC1B, PTGR2, DHRS4L1, MC3R, NIT1, CYB5D2, GTF2H2, ENTPD7, PPP2R5C, CFAP61, IFT38, MMP24, ERVK13-1, RALYL, EVA1C, MECP2, DTWD1, LHB, VDAC3, RBCK1, TBCC, NCRUPAR, CALU, PARP4, WDR6,
CIAO2B, LOC100132356, VHL, SLC25A10, EIF2D, EME2, TNFRSF10D, RPL9, MTHFD1, MIR4470, EIF3A, NOPCHAP1, MIR663A, RPAP2, BOLA2, LOH12CR2, C2orf42, TMEM132E, WDR59, PSMG1, INO80C, MAP3K20, H1-4, GRK2, NDUFB7,
PHGDH, CASP6, DEDD2, KIF16B, LARS2, THUMPD2, EXT2, GFPT1, C5orf34, RPL23AP7, NUP43, NKAP, RTCA, FOXD2, PAICS, NDUFAF7, DELE1, PLCD3, LAMTOR2, APOO, POU3F1, LINC00173, GPR150, FAM220A, NDUFB1,
TRABD, PIK3IP1, MAN1B1, DSTYK, CBX6, TRAPPC10, UBXN7, ATAD2B, CFAP97D1, VRK2, SLC35A5, COMMD3-BMI1, RABGGTB, TK1, PSMB1, UBE2A, LOC644961, TCF7L2, NUTF2, FAM120A, ZNF503, ANO6, PGGT1B, RPL36A-HNRNPH2, CRACR2B,
TRIM67, ASB16-AS1, SERINC1, STK40, TNRC6A, MOSPD1, FBN2, DCAF11, GNA11, STK17A, CCDC9, CCS, LRRN4CL, ITPRID2, PABPN1, TMEM186, CLDN6, NOC2L, NSRP1, EGFEM1P, ARL13B, TNIK, LCLAT1, ZNF467, TUBGCP6,
WDR70, APAF1, CHMP2A, TRIM35, NXPH4, PPIB, OPA3, PPP3CC, SSR4P1, STK39, BBC3, SHC4, ALCAM, RPGRIP1L, NME2, DGCR6L, RNF11, TMEM204, SEC22B, SEMA3F, RABGAP1L, NELFCD, RNF4, PNPLA8, UBE2H,
SHROOM1, NUP58, BIRC2, WDR25, POP5, BBS7, SNAI1, NFKBIE, CNOT6, HMOX1, RPIA, EZH2, PEX5L, LOC100287846, GIN1, ICAM1, IRAG1-AS1, TIMM22, UBE2M, LMNTD2, TPRKB, LINC01550, PGAP1, FIGNL1, HK2,
KRABD4, SCLT1, YWHAQ, ITPA, TMEM198B, UTP3, ATP5MK, ZBTB6, RRM2B, TRAPPC6B, DHX33, SNHG15, AKAP12, BLCAP, PPM1B, MUS81, C18orf54, SMYD2, ARL5C, HARS2, ANKRD20A4P, POLR1E, SLC35E2A, MBTPS2, TTLL7,
PPP1R37, TENT4A, TIGD4, SRSF7, AK1, ATRAID, SURF2, USP48, REEP4, UBAP1, UTP4, ATXN7L1, PRPF19, EHD4, PCSK7, MAGI1, ELMOD2, DOCK6, CEMIP, TMEM272, EXOC3L1, FEZF1, ADAR, IGSF9, MAPKAPK5-AS1,
BHLHE41, DCP2, PRDX4, MED7, COG3, DEPDC4, PLCXD3, HSPA14, AK5, SNORA71D, ANKRD34A, PIK3R4, SKIL, TMEM45A, TEDC2, RTL8C, NIBAN2, SHROOM4, IL17RC, ZDHHC9, CENPS, PSPC1, HSPA5, MIR4276, DUSP23,
CKAP5, VPS26B, SURF1, PON2, NDUFB10, LIMK2, TBCB, TMEM44, SVIP, THEM6, KDM4A, FBXW5, FTSJ1, NDUFS7, CPED1, LAMP1, COX14, ACTL6B, PCDH10, HARS1, TRAF1, GLIS2, MAP3K10, RAN, MIR3615,
SKIC8, TCEANC, CYB5D1, SLX1A-SULT1A3, S1PR2, CALB2, SNRPA1, ZFR, PKN3, AKAP7, EVC2, BCR, SOD1, CCDC86, STX16, LYRM1, LVRN, ZNF180, DNAAF10, RANBP6, MIR3180-3, CD59, EIF2B5, CTSO, ASB8,
IGFBP3, TPTE2P1, CHD6, SLC2A8, POFUT2, IER5L, SNHG20, YPEL3, GNG4, STK32B, NCBP2, FAM117A, ZC3H7A, CHMP6, SNHG4, DHRS4-AS1, HDDC2, OST4, IK, SSH2, ZBTB43, FOXP4, PRPSAP1, PROX1, NME1,
POPDC1-AS1, GNA12, MIR1226, CCDC38, TIMM50, STOML1, UBE2J1, ZNF48, BDP1, ZNF546, GPN2, PCF11, NFIC, USP3, BARD1, PFKP, GPRC5B, UBXN4, SNORD49B, KLF7, PABPC1, THUMPD1, PLAUR, ZNF324B, DBIL5P,
HMGN2, MAPRE3, MMAA, GTPBP1, ATF3, MIR1281, GLT8D2, FRG1BP, MN1, MRPL42, COMMD8, GRHPR, MRPL55, SLC22A5, H3C4, ZNF225, MRPL41, UBE4B, LMAN2L, IFNGR1, SEZ6, NCOA4, PYROXD2, COQ8A, EIF4A3,
SRCAP, FGGY, DDX5, FRAT2, SNU13, SLF1, HSPD1, ATP5F1D, KANSL2, NSMAF, SLC16A3, TRPM6, PEX13, USP22, SPOPL, RB1, NR1H2, GGA3, NDUFS5, MTCH2, RPUSD2, TMEM245, GEMIN6, CUTC, IRF2,
CC2D2B, ISOC2, FGFR1, ATP6V0E2, SPRYD4, TGFBR1, SPRED2, ANP32E, FMR1, QPCTL, CARS2, CHMP4A, TRIM36, ASL, LOC284837, CACTIN-AS1, LCNL1, CCDC82, PTPN14, SLC25A44, SDCBP, KYAT1, HSF2BP, TAFA2, AMDHD2,
PRPSAP2, TTBK2, UCK2, RHBDD3, PTGS2, ALDOC, SPG7, ST7-OT4, IPO13, XPO6, IL20, NACA, SON, LTBP2, PCDHAC2, TMEM256, RTN4, AGO3, RRP36, NOP14, DNAAF2, MYO18A, METTL21A, LY6S-AS1, STARD3,
SNRNP25, RUVBL1, NUDT4B, WDR62, HNRNPUL1, OCLN, COPE, STMN3, LOC646626, RETSAT, IBA57, LOC643542, ALDH9A1, PCM1, DISP3, C5orf24, MED8, CIAPIN1, SRBD1, NOG, GMFB, CT62, PTPRF, MROH1, PLGRKT,
OTX1, RNF43, AAGAB, MET, PRDM10, RAD54B, C4orf33, WDR17, ERI2, OLIG1, ATP11B, PPP1R3B, AP3B2, RHOT1, NLK, NIT2, RPL29, IKZF5, SF3B4, HMGN1, RETREG3, RUBCNL, ENSA, PCMTD1, INPP5A,
SCRN3, NFATC2IP, SNX30, MSTO2P, MALAT1, LOC100289361, SNRPD3, CALB1, EPS8, OLFML3, ATF7IP2, HEMK2, SMC2, TPI1P2, PIGY, ZNF248, PCBP4, MIR9-1, RAB5IF, RRP9, LOC100132215, ZFAND2B, FZD5, NOA1, RHEBL1,
CHCHD7, DENND3, SPATA7, NES, DDAH1, STAG3L4, DPH5, TPD52, MFAP3L, FNBP1L, LRRFIP2, RAB24, NFAT5, ARRB2, F3, TAF1D, RPAP1, STC2, RTL6, AMDHD1, HDAC1, GSTCD, LETM1, IL17D, TAF6,
LOC391322, RHOV, DMTF1, TNKS, TEDC1, CASP8, KCNS2, SELENBP1, BAG1, TUBG2, PLEKHG5, HDAC7, PIGL, VAV3, SMG6, SP1, C1QC, H2AC7, OCEL1, ASB1, IMMP2L, MIR29B1, AMACR, ORAI3, NOMO2,
RPL26, MCL1, HES4, ASIC4, ATP5PB, PCSK1, WIZ, SENP6, CEP131, TOMM20L, MRPL9, SLC46A3, DISP1, SASH1, KCNT1, CS, LOC339593, AGPAT2, NANP, FAM50A, SQSTM1, KDELR2, PXT1, DEGS1, MAP3K12,
SYT14, TBP, ACER2, PPP1R21, DNLZ, IFT70B, DLGAP1, SPAG4, EPG5, POLR1G, ARL8B, NUDT4, USP30, NADK, MIR4505, OXLD1, FBXW8, FARSA, BRIX1, UBAC2-AS1, SAFB2, ZDHHC18, LINC01588, CCDC124, RBM8A,
HOXC13, GOLT1B, ZKSCAN4, MINDY3, NAA25, HSPBAP1, RNF216P1, ATG101, PGAM5, SNAR-A10, KIZ, SERPINB6, FOXO4, SEC16A, HIRIP3, ADIPOR2, SMIM20, GPR176, AURKA, RNF32-DT, HSF2, MYDGF, OSMR, SIRT2, TUT1,
GPR137, TUT7, SAMD1, PROZ, DTNB, PDS5A, MYBL2, WBP1, BCRP2, ZNF438, PGM3, ARL3, RAD21, CWC15, SPNS1, USP34, TUBB2B, SYTL2, HPN, LOC100289495, SNAPC1, RYBP, SMC1B, SPCS3, SMUG1,
AARS2, DDX11L1, DYRK1B, EIF1AD, CMSS1, ANKH, ZNF41, SOX4, CACFD1, REXO1L1P, CCDC57, C1GALT1C1, PPP1R3D, WNK3, NCOA2, CCSAP, RPS10-NUDT3, GGA1, PRDX5, SIRAL2, LOC100130987, PIM2, SAMD11, NARF, XKR9,
APLF, DNM1L, FKBP7, LOC100131691, WDR24, SIAH2, PKMYT1, TARS3, MED13, LOC100268168, LYSMD1, NUDT2, CHD4, ALKAL2, SIRT5, RHOT2, MIX23, RHOB, PREPL, SKAP2, MDP1, NUB1, RGS5, FLJ13224, NFATC3,
DKK1, GLRX2, ZNF112, ADK, WASF2, PPIP5K1, PRELID3A, MIR4522, DNAAF1, BAZ2B, TSN, LOC286059, RBPJ, KAT6B, RESF1, PKNOX2, UBLCP1, TAF1C, FAM174A, PSMD11, RACGAP1, PCNT, UBTF, TEX10, NAGK,
GTSE1-DT, PTK2, SWSAP1, LINC02897, CPLX1, ATG5, ATG16L1, PTPN12, LAMC1, HUS1, SHISA5, RGPD5, PEX7, KDM6A, CDKN2C, TRPT1, DOCK4, FYRD1, DNM3, ZNF335, RAB23, PAM16, GOLGB1, CCDC28A, ACADM,
MAP2K4, PRIMPOL, PYCR3, RPE, GPR153, GSTO2, CRTAP, H2BC4, SMG5, PRKCSH, RFXANK, ZNF394, DERA, MED12, YAP1, ZNF451, DLX6, TUBA1B, SYNJ1, CMC2, LIF, NR6A1, DHRS11, CTU2, TMEM255A,
NKAIN2, ANP32A, RTBDN, RPS27L, POLR3B, ABL1, SNORD77, FOXN3, MIR578, PHLDA3, ZNF440, ELOC, COXFA4, SERINC3, MIR1204, MYRIP, MIR4453, R3HCC1L, TMEM175, ACLY, RPL30, PLEKHM1P1, PRKCA, MGME1, NEBL,
FABP5, GID8, MIR3190, SLC26A4, RPS25, SDHAF4, TRMT1, ASNSD1, KRTAP4-3, UBR1, CXorf58, USP20, SPATS2, HERC3, MFAP1, HDAC4, H3P6, SNORD61, GRK4, LOC646999, TTC5, ZBBX, PUM3, HR, DTYMK,
LOC155060, BBOF1, SMIM11, ALG8, CYB561D1, LANCL2, IRAK4, TKFC, TMT1B, DENND10P1, ACTR3, HIF3A, WDR38, C1orf53, RPL7, SIMC1, G2E3, DLX4, PIGP, TNFRSF21, ZNF329, COL14A1, AKAP17A, MIR3193, CSRP1,
LOC100506804, LRRC56, DNAJC1, BTD, TPPP, PMS2P2, PRXL2C, MCM3AP, VASN, MIR3189, ALKBH8, FBXO46, BNIP3L, THAP5, DIABLO, HCCS, SLC16A10, FBXO45, SEC61A2, NEDD1, BICD1, COPRS, SYCE3, RSRC2, GPATCH1,
MFSD8, PSMG3, LOC100128531, ST20-MTHFS, ANKLE2, ZNF124, CKMT1A, CLPX, ATP5F1A, KLHL22, HPD, ZNF169, KCTD13, GNG12, SCAND2P, CEBPA, ANKDD1A, H3C1, BAP1, ARHGEF26-AS1, SETD9, DDX28, LOC100506469, MORN5, H3C14,
PAK5, KIF26A, LGR6, MIR3651, PNPLA2, TRPC4AP, TARS1, KDM3B, ZFP69B, ZNF527, TANC1, FBXL13, MYO9A, BHLHE40, ZNF875, ENAH, ACSL4, OGA, ABHD14A-ACY1, SMARCAL1, RAB29, TESK1, MIR574, ARHGDIA, KPNA4,
C5orf22, LOC91450, ZNF174, CLTCL1, EEF1D, YIPF3, FAABTP, CBX4, PSMD14, SAXO2, USP10, TMEM132E-DT, MATR3, DNAAF4-CCPG1, CSAD, SELL, MORF4L1, ISG20L2, DKFZP434A062, TMUB1, RPP30, NEFL, MIR759, TMEM223, KIAA1328,
MRPS24, LOC100499489, LOC152225, DDX12P, ANKRD40, MAP4K4, USP46, SC5D, HAUS5, PER1, ARHGEF26, DPP8, KLHDC1, FLJ21408, TMEM126A, CAPZA1, TMX4, TIGD5, MEMO1, GNRHR2, FLT3, DIS3, BYSL, MSX1, SPAG5-AS1,
XPO1, YY1AP1, SYT11, PARP3, RPH3A, ZNF227, MIR92B, MAPK8IP2, PURA, MIR4761, RBL2, ZNF274, OTUB1, NUDT6, TRMT5, ARFIP1, PGBD4, CLYBL, TRMT1L, MIF4GD, PFDN2, ALG14, PENK, GLCCI1, LOC100129518,
ACP1, IQGAP1, ELOF1, LBH, TTC3, DMRTA2, NEO1, ST7-AS1, TAOK3, FMO4, COG7, USP25, RFC4, VPS33A, PCDH9, SPAG16, RMND1, USHBP1, CDK5R1, FUT2BP, TNFRSF10B, SNRNP48, BCL7B, SH3BP2, AAMDC,
CASKIN2, SIN3A, LOC100270804, HHIPL2, GALT, PPM1J, ENG, IRF9, TRMT10B, GRPEL2, FLCN, SUMO2, FRMD8, SDHAF3, C15orf40, TTF2, PDCD6, KIFC2, RCL1, TOPBP1, CSRP2, MPV17, MNMIP1, ORMDL2, CAPN15,
CASP3, MRPS25, CDK2AP1, METTL8, GBX1, MAZ, DCUN1D2, ANKS6, TIPIN, ASB13, COLGALT1, SDHC, GOT2, OFD1, TRAM1, MIR4634, LRRC41, ZBED4, MIR3175, SNORD46, ST13, GLI4, QPRT, RHOF, DLST,
ENTPD4, PARPBP, PABPC4, GLIPR1L2, CNOT7, FGD6, TENT5C, SPART-AS1, DCAF16, ZC3H13, PGS1, METTL5, PSMG4, CHURC1, CHST10, UBE2R2, CTHRC1, CNTLN, SH3BP5L, AAAS, ERN1, ZER1, KANSL1L, CCN2, SAR1B,
BUD31, TAFAZZIN, CHGB, FBXO32, FANCE, GPAT4, UBQLN1, TMCO6, SEC62, RRN3P3, ANO9, TRAPPC2L, MRPL53, NDUFA8, NIPAL2, UCHL5, GOLGA4, SSB, DLD, PRDM8, FOXJ1, H4C14, CUL2, CENATAC, SERPINE1,
SVIL, PCTP, DYNLRB1, SPACDR, JUND, FNDC8, CFAP184, NYAP1, NSA2, PTPN11, SDF4, LMO4, USP53, CRADD, BGN, YLPM1, HNRNPF, PRPF8, DTNBP1, LENG1, PTPN3, MOSPD3, YWHAZ, ZFPL1, BTBD1,
PTPRVP, TIGD7, MAD1L1, HIC2, FAM185A, ARL4A, CBARP, RELL1, OAF, RNF146, SAFB, METTL25, FOXK1, CDC42SE1, PLOD3, JMJD6, CACUL1, CFAP144, SLC39A14, ATP5F1B, HACD1, FAM161B, MEGF8, PLEKHF2, KIAA0825,
LOC344967, SLC25A42, MSTO1, EOLA2, TNFRSF12A, EGLN2, LOC646903, RBM15, NBEAL2, STOML2, PIM1, UQCRC1, CSNK1D, ZNF226, MAGI3, PFN1, USP39, NKAIN3, PAQR8, PTPN22, TYW1, SPG21, APCDD1, GRM2, UTS2B,
CC2D1B, ITSN2, UBAC1, ERP29, PGP, GJD2, KCNMB4, CTNS, NEGR1, CDK5RAP2, SPTBN4, ARFGAP3, CHIC2, TCF7L1, DYNLL1, POGLUT1, MRAS, ZDHHC7, MIR130A, CLDND1, ZNF345, TCOF1, H2AC6, ZBTB11, DNAI1,
FRMD6-AS1, HBS1L, PRELID2, CHCHD3, RAP2B, ARHGAP4, MIR4500HG, ALPK2, C8G, RPL31, LHPP, SRPK1, RALGPS1, NOCT, TTC8, MCM3, NRDE2, LAP3, ZNF391, GUF1, AURKAIP1, TMEM62, HMG20A, NFS1, MCC,
EOGT, PDSS2, CCDC85B, PDLIM7, RPL37A, MCRS1, IER2, DLEU2, CSPG4, RETREG2, ZNF165, CPSF4, OXCT1, ASAH2B, UTP18, MARK2, SEPTIN2, SYMPK, SANBR, MROH6, AKAP8, ZNG1F, H2AC8, ORC1, OGDHL,
MTPN, TCAF2, LGALS8, SCAND1, CFLAR, DUS3L, STAU2, SNORD12B, ENOX2, EHBP1L1, GRAMD1A, RASIP1, ACAP2, MAMLD1, C5orf15, CCDC112, ALDH3B1, PEX1, TPD52L1, FBXO21, TMEM187, INTS8, RAC3, C19orf25, PODXL2,
EXOSC4, SMAD1, REEP6, SNRPF, SCG3, METTL25B, YTHDF1, SMYD3, SMPD2, LOC145783, LOC145845, SCARNA2, HDGFL3, HPS1, UBE2V1, CDC42SE2, CCR10, FKBP10, CWC22, NOL9, RASL11A, SQLE, LDLRAD3, FBXO11, DECR2,
TTC1, MAP3K3, ATG9A, TSNARE1, MIR3684, ATP2A2, ADAM15, MTHFR, NPPC, POMP, BTRC, BCL11B, VPS13D, CRYBB2P1, ZNF34, TALDO1, LEMD3, MCM2, PNPLA4, LOC100133091, QSER1, PSMD13, ARID1A, TMEM17, GPR148,
ROMO1, DNAJC22, PGBD2, LURAP1L, MDH2, SAP30, TAF3, ILK, TMSB4X, NDUFV1, MIR3153, HIBADH, NPAS3, ESYT2, DSTN, MIR564, PEDS1, THSD1, PCBD2, RPL10A, TBC1D7, RIMBP3C, LIN9, WHAMM, TUSC1,
RUNDC1, OXNAD1, PSIP1, SNHG8, PCGF1, ZDHHC13, RHPN2, ZFAND3, COX5B, KIF9, FOXRED2, TPST2, SRGAP2B, LTAP1, RUFY1, FAM13B, JPX, RAD51B, PCMTD2, ACO1, SPAG8, WDFY3-AS2, NPEPPS, ZDHHC14, PSMD3,
GTF3C4, OTUD3, DDHD1, IL13RA1, ULBP1, LARP1B, RFX7, RNF152, TRAF6, THAP8, GBE1, TMEM167B, ROCK1P1, RBM39, CEBPD, PTPRU, SPATA2L, KLF15, SNORD50B, KDM5A, REEP2, ADGRG6, LINC01621, TBCD, FITM2,
FAM193B, SLC16A4, COX16, REV1, GALNT7, SLC22A23, EMC1, D2HGDH, PTPN21, GTF3A, IRX2-DT, AFF1, CARNS1, DEPTOR, UBE2F-SCLY, MRPS34, BAX, SDHD, MBOAT7, NUDT17, CCT5, RSPH4A, CALR3, DBNL, AGPAT5,
MIR100HG, FMC1, TIMCC, STYX, ANAPC10, DYSF, SMARCB1, URB1, FKBP15, WDR77, EPHX2, TTLL1, LOC730668, FAM86EP, JMJD1C, IQCC, PDCD7, TIPARP-AS1, RPL15, LOC100272216, PELI2, LOC100294362, HEATR3, BHLHE22, EIF2AK1,
TXNDC17, ISY1, XRCC4, RNF214, POU4F2, ENTPD5, CCDC126, SNHG12, SEC14L5, CTNNB1, NOLC1, ADPGK, ATP6V1H, SH2D4A, GOLGA2, SNORA24, SNRPA, ORMDL3, TMPPE, SLC19A2, FBN1, VCAN, GCLC, ZBTB14, CASD1,
MIR23A, CDK13, HAUS3, EID2B, EMG1, SNORD76, NMNAT1, TMEM127, LOC100507156, BUB1, N4BP3, PIN4, MRGPRF, HBA2, GAN, CFAP119, EMP1, P3H4, TMEM238, FBXW2, CTSL, ARPC2, PHLDB1, MED13L, DACT3,
CPN2, MCM7, RBFOX2, FKBP9, FLYWCH2, MIR647, ANKRD18A, RPS15, TMEM183A, FIZ1, SERP1, BCDIN3D, HDGFL2, SLC39A13, WWP1, PAPPA, MAFB, TSACC, L1TD1, PSEN2, NKX2-1, APPL2, ATXN2L, NEDD9, NEDD4L,
MIR4741, ACTG1, ZMYM6, U2AF1, TYSND1, THOC1, RBM28, INTS6, SRSF11, BMF, ACO2, CMTR1, KEAP1, NEK11, DYNC1I1, BMAL1, CPOX, JMJD8, TJAP1, VPS35L, TMEM94, TBX2, TPGS1, ACAA2, HCG18,
GNAI3, NRIP3, NDFIP2, MRPS16, FKBP2, APC, NUDT16L1, MED11, ADORA2B, RAPGEF3, TRNT1, PPIL3, PLPP2, UPP1, NDUFS1, MC1R, WIPI2, SLC60A2, SENP5, RRAGD, PTPRE, TSG101, CLINT1, CDKN2D, FAM53A,
ALDH1L2, IL17RA, PHPT1, MOV10, LOC100287036, DNMT3A, POLH, NSMF, PLPP5, ALLC, TXNDC9, MRPL23, TCF3, NETO2, MXI1, PRNP, HAGH, CRY2, KDM4C, SACK1H, ATRN, EXD3, ASCC3, ATG3, PRMT2,
TRAPPC8, DCLRE1B, ELANE, RGMB, POPDC1, CIBAR1-DT, RFX1, DIO3, BCAM, COPS3, MAPK8IP3, C9orf40, CASC2, SLC30A6, PSMD8, PPP1R35, GIT1, PIGV, PRR7, TMEM258, MTRNR2L2, CCNL2, KRT8, NCAM1, TP53,
TRIM24, GALNS, ZNF331, PHF12, KCNJ2, CD81, SRSF12, SVOP, UFSP1, GOLGA5, HAUS7, H4C1, BLOC1S3, USP36, TSR3, TMEM263, SERTAD4, TOR1AIP2, MSH6, TMEM18, CARM1, TUFT1, SEPTIN10, HOOK2, S100PBP,
ALS2, BMPR1A, CDK11A, ANKRD55, UBN1, POC1B, POLR3G, GNB1, ERAL1, SNORD48, XPA, DCPH1, CENPI, KLF11, CSNK1G2, CLIP1, MCM8, TARBP2, ANAPC16, LRR1, ZCCHC14, SCAMP2, LOC728819, HDAC5, ADGRG3,
SPAG9, ATOX1, TMEM68, EFHD1, DAG1, WDR3, ATP6V1G2, E2F6, NECTIN2, TSC2, TTC4, ZNF398, CD200R1, ERLEC1, BCL9L, RPA1, BCAP29, ING1, KCNK12, TGIF2, VPS8, POLD4, NAA40, PKD2, ST20-AS1,
PRPF31, KLF5, DIPK2A, MIF, MARK1, TUSC3, REPS1, PHTF1, TM7SF2, PACRG, EIF4G1, PRPF40B, SYT17, PHB1, DPP6, MNT, SLU7, CGGBP1, ASXL3, GORASP1, SLC25A22, MYBPC2, TOB2, TLCD5, NOP56,
FXR1, OSCP1, RELB, RWDD1, ZFYVE27, CCNI, SERPINB3, CLDND2, SLC4A8, SEZ6L2, RNF215, FAF2, NPBWR1, POLA1, SLC27A1, ZC3H12A, EFNB2, AP4E1, PDK3, C10orf88, NATD1, LRWD1, PPP6R1, GOLPH3L, VKORC1L1,
FAM66B, RRP7A, FIBCD1, TMEM147, BOC, TEX2, TSEN15, PRXL2B, B4GALT7, LENG8, CEACAM3, RABL6, TYMS, CCNF, CUL1, ANKRD54, MBTD1, HACL1, RIF1, DDIT4, MAFK, ELAC2, RNF144A, PPIL2, EPHA2,
CASP7, SMC6, CRCP, ARPC1B, RIMBP3B, NEU3, GCC1, TMEM64, C8orf76, KIF3B, SCAP, LPXN, RNF144B, INTS2, TSR2, SNORD104, FBXL8, PJA1, GOLM2, SKI, TOP2B, KCNJ11, PARP1, YEATS2, RAB32,
MTM1, POC5, CELSR3, HES6, ANKMY2, TLE6, TENT4B, PPFIBP1, CHRNB2, MIR3945, DIP2C, LRFN2, NUCKS1, MAPK7, ELAC1, TMED1, MARCHF7, CCDC34, LINC01011, STX6, SRP14, TASP1, NDUFA2, HMGCR, ZNF512,
DERL1, PALS2, IQCB1, DPP7, SIX4, FN3K, ABHD13, CARD9, RTEL1-TNFRSF6B, LCMT2, XKR6, RBM38, SUMF2, CNPY4, DSN1, PPOX, RPL23A, PBRM1, NANOS1, CLTB, RAB8B, PRP4K, HERC2P2, UPF3A, ARIH2OS,
TWSG1, C6orf120, ECH1, YJU2B, CD164, BORCS7, NDUFB4, RPGR, RNF166, NECAP1, C7orf25, TRAPPC2, SNORA3A, CACNA1S, ATF6, KIF24, AHSA2P, CTSB, MIR4513, CEP170, GPHRA, RCN1, HGFAC, AHCYL1, L3MBTL2,
SNORD36B, DNMT1, SH3GLB2, PGK1, CDC42EP2, USP11, MIR3666, MGAT2, UBE2Z, ZBTB3, RCHY1, COX19, POLR3C, PPP2R5E, ZNF140, PARP12, DUSP22, PPARA, PLXND1, NCKAP5, TMEM11, YARS2, EEA1, TMEM106B, SPTLC2,
INIP, LZTR1, MSL2, FOSB, RHPN1, RRM1, GCLM, DGKH, ZNF503-AS1, MELTF-AS1, IGF2BP1, OPRL1, KPNA2, HIGD1A, FAM66D, CRY1, MIR3687-1, ARMH1, RCBTB2, SEMA3E, SLC17A7, PPP3R1, PLPP1, PRLR, CSPP1,
RAB18, RAB33B, PTDSS2, PHYKPL, ZNF470, HSD17B12, SLMAP, ACTMAP, CEP89, SEPTIN5, MTBP, FAM20C, EIF2B1, WDR73, TBK1, SGPL1, REL, LUC7L3, PDLIM5, RUNX1T1, KCNN3, RNF216, MPDU1, PMEPA1, PRPF6,
ACACA, RMDN1, RPS8, MAPK9, LRRK2, SGF29, BNIP1, NEDD4, WDR12, ZKSCAN5, CEP63, CALM2, ZFYVE1, GAREM1, ZNF436-AS1, PCDH19, SRF, USP21, LOC440028, LOC100507053, CHSY3, DAZAP1, DCTD, CETN3, TEX30,
C10orf95, CCDC7, ZDHHC16, GMPS, POLR1D, RASA3, GEMIN7, CDK20, NOXA1, SOCS3, CCSER2, MRPL35, TMEM88, BCAT1, AMZ2P1, QTMAN, LRRC40, SETD7, ETV2, MCPH1, CSTF1, CDC42EP1, SPMIP4, ZNF264, MFN1,
PPP4R3A, AGL, SLK, PIMREG, KDM4B, SIPA1, MIR3180-1, ADAMTS7, PAXBP1-AS1, DNMT3B, USP37, RAD51C, CXXC1, MAP4K5, CNOT10, PARN, LYSMD3, SLC8A2, PHIP, RSAD1, DNAJC5, DDX55, MAPK3, LPIN2, ICE1,
E2F3, MAST2, DVL1, TTC21B, RRAGC, TARBP1, DRD1, CFAP69, NKPD1, RAB11A, GPR39, POM121L2, MIR3917, C16orf95, TEFM, CTDSPL2, PFKFB3, CDH17, KLHL24, SNRPD1, RPS15A, NAP1L1, KCNMA1, MIR301B, TNPO3,
PPM1F, KLHL29, ARL2BP, SETD4, GALNT2, LOC100288842, LAYN, PRUNE2, FCHSD2, NAGLU, VPS28, RARS2, CLU, TTC9, BDNF-AS, CUL3, SF3A2, ATP6V1D, ZMPSTE24, DIS3L2, MAP1S, PEX2, NET1, HMBOX1, AGPAT1,
EIF3M, CMIP, STEAP3, PEAK1, PIGS, USP8, FAM78A, PIGH, VAMP1, XPO7, PSMB4, CFAP300, ZNF236, MFAP3, ZBTB10, PNPLA3, EFNA3, HDIP1, PIGZ, ABRAXAS2, BUD23, MTA2, SMOX, ZNG1B, SVEP1,
WDR18, EVI2B, TAOK2, COLGALT2, PRRT2, NOP10, TUBGCP5, PTBP2, PAFAH2, GGT5, ITGA2, DDX19B, XYLB, PATZ1, CNPY2, EIF4EBP1, B3GALT4, SPCS1, IFNAR2, SOX12, FAHD1, ZBTB20, TIMP4, DUSP14, GYPC,
PIGU, RUNDC3A, CDH18, SECISBP2, NAA35, MIR4426, SCPEP1, THAP12, TPRA1, VPS26A, BRD4, TMED3, HECTD4, RPL11, ACYP2, MIR1539, POLR3F, METTL15, RNF8, FBLN1, ZNF17, NR4A1, TRMT2A, RELN, HOXC9,
ASB7, MRPL57, RHBDD1, ARMH4, BRWD1-AS1, ALG2, C21orf91, NADK2, CBR4, DUT, GSTZ1, ULBP3, MRTFB, ERLN, GNG3, PRORP, IFITM3, ZFP82, RNF115, PNN, NUDT3, TUBB3, SMIM26, POFUT4, SPIN1,
ABCB10, TAOK1, MATCAP1, PUS7L, TES, HCN1, STX4, VEGFC, MIR1469, LSM10, FAM91A1, ELK3, EFCAB12, DEF8, C8orf48, RELL2, LIPT2, CIBAR1, IQCK, PRMT3, ADPRS, SLC7A5P1, PRKAR2B, SLX9, ZC3HAV1L,
LRP11, CLDN25, C9orf85, NTMT1, SCO1, TP53INP2, TMEM184A, TMOD1, MROH8, DHTKD1, HEATR5A, ZNF510, SNAPIN, STAT3, LSAMP, LIN54, LOC389705, TACO1, NDOR1, YIPF2, SHCBP1, MCFD2, SLC35F5, TDRD7, TUBB6,
ELOVL4, INTS9, GEM, NRGN, SPIRE2, RNF170, POLR2J3, FREM1, PREX1, TFB2M, UBAP2, APMAP, VGLL3, INPP5E, TMEM165, G3BP1, PLEKHO2, NDUFS2, FOXD1, MIR153-1, UGCG, ZIC5, VMA21, ZNF446, HPS3,
KLHL25, CATSPERD, MDFI, SKP1, TMTC4, PLK2, MYCBP2, SLC1A4, PDCD5, CLDN1, FANCA, MTCH1, CREBRF, FAM86B2, TIMM44, CLGN, MED30, MIR4492, GANAB, H2AX, TOMM40L, XRCC1, SND1, PIEZO1, EID1,
RDH10, MIR4461, TSNAXIP1, SYNCRIP, MYCBP, LIMS3, INTS6L, ZMAT5, EIF2A, SRD5A1, RAB34, MAPK14, SRP72, EFCAB11, ALG10, ING4, JUP, TRMT13, BCAR3, NUMB, SNORA6, GPS1, GLI3, TFIP11, UBE4A,
RRP1B, PKNOX1, LCA5, NUCB2, ACBD7, C22orf46P, AK2, GEMIN8, NT5DC3, TMCO1, TMEM185B, ABCC13, SNHG5, RPL36, STKLD1, HEY2, SYNJ2, LAMTOR4, MAP3K8, CHLSN, IGFLR1, SLC43A2, RUVBL2, SOCS1, MIR4674,
C8orf58, SLC25A28, CFAP97, LINC01465, COL16A1, RLIM, CFAP52, ZNF197, RIC8A, RING1, CCDC174, C18orf32, TECPR2, TMEM177, WDR87, DICER1, DNAJC7, ARFGAP2, TNK2, SNORA67, MDN1, DRC9, RXRA, PTTG1IP, VILL,
TMEM170A, GPR180, TSKU, KAT2A, CACNA2D1, NEURL4, SETMAR, PTP4A1, C1orf174, SAMD15, AFMID, EIF3CL, CCDC142, RNF130, CPEB4, SMAD7, NOC4L, SUGP2, NSFL1C, ISCA1, ABHD3, GSTM4, AKT2, MTSS2, EPHX1,
SAV1, APPL1, FBXO28, RND3, RAI14, GAMT, SFT2D3, PIP4K2B, NCSTN, WASH7P, STK11IP, DCUN1D5, ENTREP1, ZNF513, CCDC110, SNORD1C, TRIQK, SRPX, KRT79, AXIN1, GUCY2EP, SDHA, MIR4309, HCFC1R1, TMEM170B,
NR2F1, RALBP1, PPP2R5B, BBS10, FOSL2, LINC00471, CD302, OBI1, BCKDHA, SUPT16H, LOC100506083, TMEM59, ZNF548, UBOX5, NDST2, MYL6, LKAAEAR1, COL5A2, CENPV, TARS2, AVPR2, USP19

Link: http://www.ncbi.nlm.nih.gov/gene/93986
